Transcription factor: EGR1 (early growth response 1) (part 1 of 2)
Species: Homo sapiens
Database: TFLink, small-scale evidence

Targets (150):
- CD44 (CD44 molecule (IN blood group)): inferred by curator [ORegAnno, PAZAR, TFactS_via_DoRothea, TRED]; PMID 8628295, 26578589, 22761861, 18971253, 17202159
- IL3 (interleukin 3): inferred by curator [ORegAnno, PAZAR, TRRUST]; PMID 8035792, 29087512, 18971253, 26578589
- TPO (thyroid peroxidase): inferred by curator [ORegAnno, PAZAR, TRED]; PMID 17202159, 18971253, 26578589
- TMPO (thymopoietin): chromatin immunoprecipitation assay, inferred by curator [GTRD, ORegAnno, PAZAR, ReMap, TRRUST]; PMID 29126285, 19747485, 26578589, 18971253, 27924024, 29087512
- PTGES (prostaglandin E synthase): chromatin immunoprecipitation assay, inferred by curator [GTRD, ORegAnno, PAZAR, ReMap, TRED, TRRUST]; PMID 29126285, 21983014, 26578589, 18971253, 27924024, 17202159 and 1 more
- ABCB1 (ATP binding cassette subfamily B member 1): inferred by curator [ORegAnno, PAZAR, TFactS_via_DoRothea, TRED, TRRUST]; PMID 10860921, 10392899, 26578589, 7565762, 22761861, 18971253 and 3 more
- HYAL1 (hyaluronidase 1): inferred by curator [ORegAnno, PAZAR, TRRUST]; PMID 29087512, 18718911, 18971253, 26578589
- IGF2 (insulin like growth factor 2): DNase I footprinting, chromatin immunoprecipitation assay, electrophoretic mobility shift assay, inferred by curator [GTRD, HTRI, ORegAnno, PAZAR, ReMap, TFactS_via_DoRothea, TRED, TRRUST]; PMID 29126285, 26578589, 8276819, 11336542, 22761861, 8634146 and 7 more
- PDGFC (platelet derived growth factor C): chromatin immunoprecipitation assay, inferred by curator [GTRD, ReMap, TRED, TRRUST]; PMID 15247255, 29126285, 27924024, 17202159, 29087512
- SLC4A2 (solute carrier family 4 member 2): chromatin immunoprecipitation assay, inferred by curator [GTRD, ORegAnno, PAZAR, TRRUST]; PMID 23121767, 26578589, 18971253, 27924024, 29087512, 22228178
- CRABP2 (cellular retinoic acid binding protein 2): chromatin immunoprecipitation assay, inferred by curator [GTRD, ORegAnno, PAZAR, ReMap, TRED]; PMID 29126285, 26578589, 18971253, 27924024, 17202159
- TCF7L2 (transcription factor 7 like 2): chromatin immunoprecipitation assay, inferred by curator [GTRD, ORegAnno, PAZAR, ReMap, TRRUST]; PMID 18798221, 29126285, 26578589, 18971253, 27924024, 29087512
- PDGFB (platelet derived growth factor subunit B): chromatin immunoprecipitation assay, inferred by curator [GTRD, ORegAnno, PAZAR, ReMap, TFactS_via_DoRothea, TRED, TRRUST]; PMID 16092976, 29126285, 26578589, 22761861, 18971253, 27924024 and 3 more
- RBL2 (RB transcriptional corepressor like 2): chromatin immunoprecipitation assay, inferred by curator [GTRD, ORegAnno, PAZAR, TRRUST]; PMID 26578589, 18971253, 27924024, 22431919, 29087512
- ACHE (acetylcholinesterase (Yt blood group)): chromatin immunoprecipitation assay, inferred by curator [GTRD, ORegAnno, PAZAR, TRED, TRRUST]; PMID 7829523, 26578589, 7559515, 18971253, 27924024, 17202159 and 1 more
- VEGFB (vascular endothelial growth factor B): chromatin immunoprecipitation assay, inferred by curator [GTRD, ReMap, TRED]; PMID 29126285, 27924024, 17202159
- JUN (Jun proto-oncogene, AP-1 transcription factor subunit): chromatin immunoprecipitation assay, inferred by curator [GTRD, ORegAnno, PAZAR, ReMap, TRED]; PMID 29126285, 26578589, 18971253, 27924024, 17202159
- ELK1 (ETS transcription factor ELK1): chromatin immunoprecipitation assay, inferred by curator [GTRD, HTRI, ReMap, TRED]; PMID 29126285, 18061571, 15449318, 12643264, 19687146, 27924024 and 2 more
- CHRNA7 (cholinergic receptor nicotinic alpha 7 subunit): chromatin immunoprecipitation assay, inferred by curator [GTRD, ORegAnno, PAZAR, TRED]; PMID 17202159, 18971253, 27924024, 26578589
- SPINT1 (serine peptidase inhibitor, Kunitz type 1): chromatin immunoprecipitation assay, inferred by curator [GTRD, ReMap, TRED]; PMID 29126285, 27924024, 17202159
- IFNG (interferon gamma): inferred by curator [TRED, TRRUST]; PMID 8900159, 17202159, 29087512
- PLAUR (plasminogen activator, urokinase receptor): chromatin immunoprecipitation assay, inferred by curator [GTRD, ORegAnno, PAZAR, TRRUST]; PMID 21283769, 26578589, 18971253, 27924024, 29087512
- MYB (MYB proto-oncogene, transcription factor): chromatin immunoprecipitation assay, electrophoretic mobility shift assay, inferred by curator [GTRD, HTRI, ORegAnno, PAZAR, ReMap, TFactS_via_DoRothea, TRED, TRRUST]; PMID 29126285, 26578589, 22761861, 18971253, 27924024, 17202159 and 3 more
- BCL2 (BCL2 apoptosis regulator): chromatin immunoprecipitation assay, inferred by curator [GTRD, ORegAnno, PAZAR, ReMap, TRED]; PMID 29126285, 26578589, 18971253, 27924024, 17202159
- DMRT1 (doublesex and mab-3 related transcription factor 1): chromatin immunoprecipitation assay, inferred by curator [GTRD, ORegAnno, PAZAR, ReMap, TRRUST]; PMID 29126285, 26578589, 11870074, 18971253, 27924024, 29087512
- ANKRD1 (ankyrin repeat domain 1): inferred by curator [TRED]; PMID 17202159
- MYC (MYC proto-oncogene, bHLH transcription factor): chromatin immunoprecipitation assay, inferred by curator [FANTOM4_via_DoRothEA, GTRD, ORegAnno, PAZAR, ReMap]; PMID 29126285, 26578589, 20211142, 18971253, 27924024, 7559553
- SOD1 (superoxide dismutase 1): chromatin immunoprecipitation assay, inferred by curator [GTRD, ORegAnno, PAZAR, ReMap, TFactS_via_DoRothea, TRED, TRRUST]; PMID 29126285, 26578589, 22761861, 18971253, 27924024, 17202159 and 2 more
- LDLR (low density lipoprotein receptor): chromatin immunoprecipitation assay, electrophoretic mobility shift assay, inferred by curator [GTRD, HTRI, ORegAnno, PAZAR, ReMap, TRRUST]; PMID 29126285, 12235180, 26578589, 12947119, 18971253, 27924024 and 2 more
- APEX1 (apurinic/apyrimidinic endodeoxyribonuclease 1): chromatin immunoprecipitation assay, inferred by curator [FANTOM4_via_DoRothEA, GTRD, ORegAnno, PAZAR, ReMap]; PMID 29126285, 15788231, 26578589, 20211142, 18971253, 27924024
- GLYAT (glycine-N-acyltransferase): inferred by curator [TRED]; PMID 17202159
- GDNF (glial cell derived neurotrophic factor): inferred by curator [ORegAnno, PAZAR, TRRUST]; PMID 29087512, 18971253, 9729303, 26578589
- CDH13 (cadherin 13): inferred by curator [ORegAnno, PAZAR, TRED]; PMID 17202159, 18971253, 26578589
- KCNH4 (potassium voltage-gated channel subfamily H member 4): chromatin immunoprecipitation assay, inferred by curator [GTRD, ReMap, TRED]; PMID 29126285, 27924024, 17202159
- CDKN1A (cyclin dependent kinase inhibitor 1A): chromatin immunoprecipitation assay, electrophoretic mobility shift assay, inferred by curator [GTRD, HTRI, ORegAnno, PAZAR, TRRUST]; PMID 26578589, 18971253, 27924024, 12690110, 29087512, 22900683
- FASN (fatty acid synthase): chromatin immunoprecipitation assay, inferred by curator [GTRD, ORegAnno, PAZAR, ReMap, TRED, TRRUST]; PMID 29126285, 26578589, 9300687, 18971253, 27924024, 17202159 and 1 more
- FGF2 (fibroblast growth factor 2): chromatin immunoprecipitation assay, inferred by curator [GTRD, ReMap, TRED, TRRUST]; PMID 29126285, 8702507, 27924024, 17202159, 29087512
- LTB (lymphotoxin beta): inferred by curator [TRED, TRRUST]; PMID 8786306, 17202159, 29087512
- ANGPTL4 (angiopoietin like 4): chromatin immunoprecipitation assay, inferred by curator [GTRD, ORegAnno, PAZAR, TRED]; PMID 17202159, 18971253, 27924024, 26578589
- CD9 (CD9 molecule): chromatin immunoprecipitation assay, inferred by curator [GTRD, ORegAnno, PAZAR, TRED]; PMID 17202159, 18971253, 27924024, 26578589
- CD19 (CD19 molecule): chromatin immunoprecipitation assay, electrophoretic mobility shift assay, inferred by curator [GTRD, HTRI, ORegAnno, PAZAR, ReMap, TRED, TRRD_via_DoRothEA]; PMID 29126285, 11752324, 26578589, 9233624, 18971253, 27924024 and 2 more
- ZFP90 (ZFP90 zinc finger protein): chromatin immunoprecipitation assay, inferred by curator [GTRD, ReMap, TRED]; PMID 29126285, 27924024, 17202159
- EGFR (epidermal growth factor receptor): inferred by curator [ORegAnno, PAZAR, TFactS_via_DoRothea, TRED, TRRUST]; PMID 11830539, 26578589, 22761861, 18971253, 17202159, 29087512
- TIMP2 (TIMP metallopeptidase inhibitor 2): chromatin immunoprecipitation assay, inferred by curator [ORegAnno, PAZAR, ReMap, TRED]; PMID 29126285, 17202159, 18971253, 26578589
- SERPINE1 (serpin family E member 1): chromatin immunoprecipitation assay, inferred by curator [GTRD, ORegAnno, PAZAR, ReMap, TRED]; PMID 29126285, 26578589, 18971253, 27924024, 17202159
- KCNH8 (potassium voltage-gated channel subfamily H member 8): chromatin immunoprecipitation assay, inferred by curator [GTRD, ORegAnno, PAZAR, ReMap, TRED]; PMID 29126285, 26578589, 18971253, 27924024, 17202159
- CD69 (CD69 molecule): chromatin immunoprecipitation assay, inferred by curator [GTRD, ReMap, TRED]; PMID 29126285, 27924024, 17202159
- BAX (BCL2 associated X, apoptosis regulator): chromatin immunoprecipitation assay, inferred by curator [GTRD, ORegAnno, PAZAR, ReMap, TRED]; PMID 29126285, 26578589, 18971253, 27924024, 17202159
- CTNNB1 (catenin beta 1): chromatin immunoprecipitation assay, inferred by curator [GTRD, ORegAnno, PAZAR, TRED]; PMID 17202159, 18971253, 27924024, 26578589
- F3 (coagulation factor III, tissue factor): chromatin immunoprecipitation assay, electrophoretic mobility shift assay, inferred by curator [GTRD, HTRI, ORegAnno, PAZAR, ReMap, TRED, TRRD_via_DoRothEA, TRRUST]; PMID 8576248, 29126285, 11752324, 10707957, 26578589, 18971253 and 4 more
- CEBPB (CCAAT enhancer binding protein beta): chromatin immunoprecipitation assay, inferred by curator [GTRD, ORegAnno, PAZAR, ReMap, TRED]; PMID 29126285, 26578589, 18971253, 27924024, 17202159
- TBXA2R (thromboxane A2 receptor): chromatin immunoprecipitation assay, electrophoretic mobility shift assay, inferred by curator [GTRD, HTRI, ORegAnno, PAZAR, ReMap, TRRUST]; PMID 29126285, 18698092, 26578589, 18971253, 27924024, 19067769 and 2 more
- UBE2S (ubiquitin conjugating enzyme E2 S): chromatin immunoprecipitation assay, inferred by curator [GTRD, ORegAnno, PAZAR, ReMap, TRRUST]; PMID 29126285, 18780286, 26578589, 18971253, 27924024, 29087512
- FLT3 (fms related receptor tyrosine kinase 3): chromatin immunoprecipitation assay, inferred by curator [GTRD, ReMap, TRED]; PMID 29126285, 27924024, 17202159
- TOE1 (target of EGR1, exonuclease): chromatin immunoprecipitation assay, inferred by curator [GTRD, ORegAnno, PAZAR, TRRUST]; PMID 26578589, 18971253, 27924024, 29087512, 19508870
- IL6 (interleukin 6): inferred by curator [ORegAnno, PAZAR, TRED, TRRUST]; PMID 26578589, 15517885, 18971253, 17202159, 29087512
- RELA (RELA proto-oncogene, NF-kB subunit): chromatin immunoprecipitation assay, inferred by curator [GTRD, ORegAnno, PAZAR, ReMap, TFactS_via_DoRothea, TRED]; PMID 19276347, 29126285, 21983014, 26578589, 10671503, 22761861 and 3 more
- SPRY1 (sprouty RTK signaling antagonist 1): chromatin immunoprecipitation assay, inferred by curator [GTRD, ORegAnno, PAZAR, TRRUST]; PMID 21826097, 26578589, 18971253, 27924024, 29087512
- CHGA (chromogranin A): inferred by curator [ORegAnno, PAZAR, TFactS_via_DoRothea, TRED, TRRUST]; PMID 12456801, 26578589, 22761861, 18971253, 17202159, 29087512
- PDGFA (platelet derived growth factor subunit A): chromatin immunoprecipitation assay, electrophoretic mobility shift assay, inferred by curator [GTRD, HTRI, ORegAnno, PAZAR, ReMap]; PMID 29126285, 7499234, 9242190, 9351401, 26578589, 18971253 and 2 more
- GGPS1 (geranylgeranyl diphosphate synthase 1): chromatin immunoprecipitation assay, inferred by curator [GTRD, ORegAnno, PAZAR, ReMap, TRRUST]; PMID 29126285, 21983072, 26578589, 18971253, 27924024, 29087512
- APOA1 (apolipoprotein A1): chromatin immunoprecipitation assay, inferred by curator [GTRD, ORegAnno, PAZAR, TFactS_via_DoRothea, TRED]; PMID 26578589, 22761861, 18971253, 27924024, 7896852, 17202159
- RB1 (RB transcriptional corepressor 1): chromatin immunoprecipitation assay, inferred by curator [GTRD, ReMap, TRED]; PMID 29126285, 27924024, 17202159
- MMP14 (matrix metallopeptidase 14): inferred by curator [ORegAnno, PAZAR, TRED, TRRUST]; PMID 26578589, 18971253, 17202159, 29087512, 17158885
- POR (cytochrome p450 oxidoreductase): chromatin immunoprecipitation assay, inferred by curator [GTRD, ORegAnno, PAZAR, TRED, TRRUST]; PMID 10864447, 26578589, 18971253, 27924024, 17202159, 29087512
- SYN2 (synapsin II): inferred by curator [ORegAnno, PAZAR, TRED, TRRUST]; PMID 7592648, 26578589, 18971253, 17202159, 29087512
- SLC1A4 (solute carrier family 1 member 4): chromatin immunoprecipitation assay, inferred by curator [GTRD, ORegAnno, PAZAR, TRED]; PMID 17202159, 18971253, 27924024, 26578589
- LMTK2 (lemur tail kinase 2): chromatin immunoprecipitation assay, inferred by curator [GTRD, ORegAnno, PAZAR, ReMap, TRRUST]; PMID 15289351, 29126285, 26578589, 18971253, 27924024, 29087512
- NFKB1 (nuclear factor kappa B subunit 1): chromatin immunoprecipitation assay, inferred by curator [GTRD, ORegAnno, PAZAR, ReMap, TRRUST]; PMID 29126285, 21983014, 10671503, 26578589, 18971253, 27924024 and 1 more
- KLKB1 (kallikrein B1): chromatin immunoprecipitation assay, inferred by curator [GTRD, ORegAnno, PAZAR, TRRUST]; PMID 26578589, 15517885, 18971253, 27924024, 29087512
- IL2 (interleukin 2): inferred by curator [ORegAnno, PAZAR, TFactS_via_DoRothea, TRED, TRRUST]; PMID 9756940, 12560487, 26578589, 22761861, 18971253, 17202159 and 1 more
- AREG (amphiregulin): chromatin immunoprecipitation assay, inferred by curator [GTRD, ORegAnno, PAZAR, ReMap, TRED]; PMID 29126285, 26578589, 18971253, 27924024, 17202159
- EP300 (EP300 lysine acetyltransferase): chromatin immunoprecipitation assay, inferred by curator [GTRD, ReMap, TFactS_via_DoRothea, TRRUST]; PMID 18798221, 29126285, 20414733, 22761861, 27924024, 29087512 and 1 more
- VAMP2 (vesicle associated membrane protein 2): chromatin immunoprecipitation assay, electrophoretic mobility shift assay, inferred by curator [GTRD, HTRI, ORegAnno, PAZAR, ReMap, TRED]; PMID 29126285, 26578589, 18971253, 8774732, 27924024, 17202159 and 1 more
- PPARG (peroxisome proliferator activated receptor gamma): chromatin immunoprecipitation assay, electrophoretic mobility shift assay, inferred by curator [GTRD, HTRI, ORegAnno, PAZAR, TRED, TRRUST]; PMID 26578589, 18971253, 27924024, 12011097, 17202159, 29087512 and 1 more
